Organism: Mus musculus
Source: Mouse Genome Informatics, Mammalian Phenotype annotations of single-gene genotypes

Genes whose perturbation gives this phenotype (1):
- Crh (corticotropin releasing hormone): Crh<tm1Maj>/Crh<tm1Maj> PMID:9922208

Further genes annotated to more specific terms (4):
- Neurod1 (neurogenic differentiation 1)
- Hes1 (hes family bHLH transcription factor 1)
- Ascl1 (achaete-scute family bHLH transcription factor 1)
- Fbn1 (fibrillin 1)

Phenotype: abnormal solitary pulmonary neuroendocrine cell morphology
any structural anomaly of the specialized non-ciliated, round- to oval-shaped epithelial cells found as solitary cells in the nasal respiratory epithelium and the mucosa of the larynx, trachea and bronchi up to the terminal bronchioles; PNECs are the first cell type to differentiate during early fetal lung development, produce amine (e.g. serotonin, 5-HT) and peptides (e.g. bombesin, calcitonin) with growth factor-like properties, and appear to be involved in processes ranging from lung development and respiratory physiology to repair, disease and carcinogenesis
Identifier: MP:0010914
Synonyms: abnormal bronchiolar Kulchitsky cell; abnormal Feyrter cell morphology; abnormal Kulschitzky cells; abnormal Kultschitzky cell of bronchiole; abnormal PNECs; abnormal respiratory enterochromaffin cell
Parent terms: is a abnormal neuroendocrine cell morphology
Child terms with annotated genes: increased solitary pulmonary neuroendocrine cell number (2); decreased solitary pulmonary neuroendocrine cell number (2)
